Organism: Rattus norvegicus
Source: miEAA, miRWalk GO mature

microRNAs (4):
rno-miR-133b-3p rno-miR-144-3p rno-miR-378a-3p rno-miR-320-3p

microRNA set: GO0051291 protein heterooligomerization
